Gene list: CELF4
Species: Homo sapiens
Database: Harmonizome dataset Pathway Commons Protein-Protein Interactions
Description: CUGBP, Elav-like family member 4. Members of the CELF/BRUNOL protein family contain two N-terminal RNA recognition motif (RRM) domains, one C-terminal RRM domain, and a divergent segment of 160-230 aa between the second and third RRM domains. Members of this protein family regulate pre-mRNA alternative splicing and may also be involved in mRNA editing, and translation. Multiple transcript variants encoding different isoforms have been found for this gene. [provided by RefSeq, Jul 2008] (NCBI Entrez Gene Database, 56853)
Link: http://www.ncbi.nlm.nih.gov/gene/56853
Set type: interacting protein
Association: protein-protein associations from low-throughput or high-throughput protein-protein interaction data
Measurement: association by data aggregation

Genes (2):
- APP (amyloid beta precursor protein)
- LYST (lysosomal trafficking regulator)
